Disease: IgE-mediated allergic asthma
Species: Homo sapiens
Database: DisGeNET, all sources
UMLS: C1827849
Class: Disease or Syndrome

Score 0.1 to 0.3 (3):
CD14, IL4, TNF

Score below 0.1, mostly text-mined (130):
- IL10 (interleukin 10)
- IL4R (interleukin 4 receptor)
- IL13 (interleukin 13)
- STAT6 (signal transducer and activator of transcription 6)
- HLA-DRB1 (major histocompatibility complex, class II, DR beta 1)
- IL5 (interleukin 5)
- IL18 (interleukin 18)
- LTA (lymphotoxin alpha)
- FLG (filaggrin)
- IL12B (interleukin 12B)
- CTLA4 (cytotoxic T-lymphocyte associated protein 4)
- GSTM1 (glutathione S-transferase mu 1)
- GSTT1 (glutathione S-transferase theta 1)
- IL6 (interleukin 6)
- IL9 (interleukin 9)
- CYSLTR2 (cysteinyl leukotriene receptor 2)
- ADAM33 (ADAM metallopeptidase domain 33)
- SCGB3A2 (secretoglobin family 3A member 2)
- RBM45 (RNA binding motif protein 45)
- NAT2 (N-acetyltransferase 2)
- ADRB2 (adrenoceptor beta 2)
- CD34 (CD34 molecule)
- CMA1 (chymase 1)
- CCR5 (C-C motif chemokine receptor 5)
- EDN1 (endothelin 1)
- MS4A2 (membrane spanning 4-domains A2)
- HLA-DQA1 (major histocompatibility complex, class II, DQ alpha 1)
- IFNG (interferon gamma)
- IFNGR1 (interferon gamma receptor 1)
- IL3 (interleukin 3)
- IL17A (interleukin 17A)
- LTC4S (leukotriene C4 synthase)
- MMP9 (matrix metallopeptidase 9)
- NFKBIA (NFKB inhibitor alpha)
- CCL5 (C-C motif chemokine ligand 5)
- CCL11 (C-C motif chemokine ligand 11)
- TBXA2R (thromboxane A2 receptor)
- TLR4 (toll like receptor 4)
- SCGB1A1 (secretoglobin family 1A member 1)
- ARHGEF5 (Rho guanine nucleotide exchange factor 5)
- TIMELESS (timeless circadian regulator)
- RAD50 (RAD50 double strand break repair protein)
- HAVCR1 (hepatitis A virus cellular receptor 1)
- IL33 (interleukin 33)
- NPSR1 (neuropeptide S receptor 1)
- ACAA1 (acetyl-CoA acyltransferase 1)
- AGXT (alanine--glyoxylate aminotransferase)
- ALOX5 (arachidonate 5-lipoxygenase)
- CEL (carboxyl ester lipase)
- CFTR (CF transmembrane conductance regulator)
- CHIT1 (chitinase 1)
- CHML (CHM like Rab escort protein)
- CCR3 (C-C motif chemokine receptor 3)
- CSF2 (colony stimulating factor 2)
- CSF2RA (colony stimulating factor 2 receptor subunit alpha)
- DAD1 (defender against cell death 1)
- DPP4 (dipeptidyl peptidase 4)
- EDNRB (endothelin receptor type B)
- F2RL1 (F2R like trypsin receptor 1)
- GATA3 (GATA binding protein 3)
- GSTP1 (glutathione S-transferase pi 1)
- IFNA1 (interferon alpha 1)
- IFNA13 (interferon alpha 13)
- IFNGR2 (interferon gamma receptor 2)
- IGHE (immunoglobulin heavy constant epsilon)
- IGHG2 (immunoglobulin heavy constant gamma 2 (G2m marker))
- IL1B (interleukin 1 beta)
- IL1RN (interleukin 1 receptor antagonist)
- IL9R (interleukin 9 receptor)
- IL13RA1 (interleukin 13 receptor subunit alpha 1)
- IL13RA2 (interleukin 13 receptor subunit alpha 2)
- IL16 (interleukin 16)
- INPP4A (inositol polyphosphate-4-phosphatase type I A)
- IRF1 (interferon regulatory factor 1)
- SMAD3 (SMAD family member 3)
- MCC (MCC regulator of Wnt signaling pathway)
- MPO (myeloperoxidase)
- MYB (MYB proto-oncogene, transcription factor)
- NOS3 (nitric oxide synthase 3)
- NTS (neurotensin)
- NTSR1 (neurotensin receptor 1)
- OXA1L (OXA1L mitochondrial inner membrane insertase)
- SERPINE1 (serpin family E member 1)
- PCDH1 (protocadherin 1)
- RORA (RAR related orphan receptor A)
- CCL7 (C-C motif chemokine ligand 7)
- CCL18 (C-C motif chemokine ligand 18)
- SPP1 (secreted phosphoprotein 1)
- STAT3 (signal transducer and activator of transcription 3)
- TGFB1 (transforming growth factor beta 1)
- TGFB2 (transforming growth factor beta 2)
- TGFBR3 (transforming growth factor beta receptor 3)
- TLR2 (toll like receptor 2)
- VDR (vitamin D receptor)
- PRRC2A (proline rich coiled-coil 2A)
- ELP1 (elongator acetyltransferase complex subunit 1)
- DDO (D-aspartate oxidase)
- RIPK2 (receptor interacting serine/threonine kinase 2)
- IL18R1 (interleukin 18 receptor 1)
- SMC3 (structural maintenance of chromosomes 3)
- IL33R (interleukin 33 receptor)
- CXCL13 (C-X-C motif chemokine ligand 13)
- POSTN (periostin)
- SLC27A5 (solute carrier family 27 member 5)
- PTGDR2 (prostaglandin D2 receptor 2)
- PLA2R1 (phospholipase A2 receptor 1)
- OPN3 (opsin 3)
- TFIP11 (tuftelin interacting protein 11)
- CHIA (chitinase acidic)
- FOXP3 (forkhead box P3)
- GSDMB (gasdermin B)
- MYDGF (myeloid derived growth factor)
- AICDA (activation induced cytidine deaminase)
- NUFIP2 (nuclear FMR1 interacting protein 2)
- IL21 (interleukin 21)
- CRLF2 (cytokine receptor like factor 2)
- ARHGEF28 (Rho guanine nucleotide exchange factor 28)
- IL25 (interleukin 25)
- PARP9 (poly(ADP-ribose) polymerase family member 9)
- RIOX2 (ribosomal oxygenase 2)
- HAVCR2 (hepatitis A virus cellular receptor 2)
- ORMDL3 (ORMDL sphingolipid biosynthesis regulator 3)
- IL17F (interleukin 17F)
- WDR36 (WD repeat domain 36)
- CDHR3 (cadherin related family member 3)
- COPD (Pulmonary disease, chronic obstructive, severe early-onset)
- LINC01193 (long independently transcribed non-coding RNA 1193)
- IL31 (interleukin 31)
- ACF (Asymmetric crying facies (Cayler cardiofacial syndrome))
- METTL24 (methyltransferase like 24)
